microRNA set: Highly expressed in Tracheal epithelial cell
Species: Mus musculus
Database: miEAA, Cellular miRNAome Highly expressed mature

microRNAs (11):
- mmu-let-7c-5p
- mmu-let-7f-5p
- mmu-miR-100-5p
- mmu-miR-205-5p
- mmu-miR-21a-5p
- mmu-miR-22-3p
- mmu-miR-27a-3p
- mmu-miR-30a-5p
- mmu-miR-31-5p
- mmu-miR-92a-3p
- mmu-miR-99b-5p
